neurogenic bladder
Mus musculus, Alliance of Genome Resources disease annotations

Dysfunction of the URINARY BLADDER due to disease of the central or peripheral nervous system pathways involved in the control of URINATION. This is often associated with SPINAL CORD DISEASES, but may also be caused by BRAIN DISEASES or PERIPHERAL NERVE DISEASES.

Identifier: DOID:12143
Synonyms: Atonic Neurogenic Bladder; Bladder Neurogenesis; Neurogenic Bladder Disorder; neurogenic bladder disorders; Neurogenic Dysfunction of the Urinary Bladder; neurogenic urinary bladder
Parent terms: is a bladder disease; is a Neurologic Manifestations
Evidence codes: IEA electronic annotation

Associated genes (1):
- Ngf (nerve growth factor): marker via orthology, IEA based on NGF (Hsa) | implicated via orthology, IEA based on Ngf (Rno)
